Organism: Mus musculus
Source: Alliance of Genome Resources disease annotations
Evidence codes: IEA electronic annotation

Associated genes (1):
- Col2a1 (collagen, type II, alpha 1): implicated via orthology, IEA based on COL2A1 (Hsa)

Disease: Kniest dysplasia
An osteochondrodysplasia that has material basis in a mutation in the COL2A1 gene which results in dwarfism with a short trunk and limbs as well as vision and hearing problems. The disease has symptom large joints, has symptom wide set eyes, has symptom round flat face.
Identifier: DOID:0080045
Synonyms: Kniest Chondrodystrophy; Kniest Syndrome; Swiss Cheese Cartilage Dysplasia
Parent terms: is a autosomal dominant disease; is a osteochondrodysplasia; is a cleft palate; is a collagen disease; is a Hyaline Membrane Disease; is a Dwarfism
